Organism: Homo sapiens
Source: miEAA, NPInter mature

microRNAs (12):
hsa-miR-1182, hsa-miR-2117, hsa-miR-331-3p, hsa-miR-651-5p, hsa-miR-141-3p, hsa-miR-876-3p, hsa-miR-4327, hsa-miR-1322, hsa-miR-4312, hsa-miR-200a-3p, hsa-miR-374b-3p, hsa-miR-1293

microRNA set: PCDHA12
